# Golgi disassembly

Organism: Rattus norvegicus
Source: Gene Ontology annotations
Aspect: biological process
Evidence codes: IBA biological aspect of ancestor; IDA direct assay; IEA electronic annotation; ISO sequence orthology; ISS sequence or structural similarity

A cellular process that results in the breakdown of a Golgi apparatus that contributes to Golgi inheritance.

Genes annotated directly (5):
- Cdk1 (cyclin-dependent kinase 1): involved in, IDA PMID:9753325
- Golga2 (golgin A2): involved in, IDA PMID:9753325
- Plk3 (polo-like kinase 3): involved in, ISS; IBA; IEA; ISO
- Stx5 (syntaxin 5): involved in, ISO
- Vrk1 (VRK serine/threonine kinase 1): involved in, IEA; ISO

Identifier: GO:0090166
Synonyms: Golgi apparatus disassembly
Parent terms: is a Golgi organization; is a organelle disassembly; part of Golgi inheritance
